# Thyroid stimulating hormone measurement

Organism: Homo sapiens
Source: Enrichr library DisGeNET
Set type: genes associated with a disease
Resource: https://www.disgenet.org

Genes (14):
ANGPTL6, FAM227B, FGF7, GLIS3, INSR, LINC00609, NFIA, NRG1, OBI1-AS1, PDE10A, PDE8B, PRDM11, VAV3, XKR4
